Gene set: Top 500 up genes for SARS-CoV-2 infection Day 2 in ferret right cranial lung from GSE160824
Species: Homo sapiens
Database: Enrichr library COVID-19 Related Gene Sets 2021
Study: GSE160824
Set type: gene sets from coronavirus studies: infection signatures, host interactors and screen hits
Resource: https://maayanlab.cloud/covid19/

Genes (419):
ACAA1, ACAT2, ACSF2, ADI1, ADORA2A, ADORA3, AEN, AGPAT5, AIFM2, AKT1, ALYREF, ANKRD1, AP4M1, ARF6, ARL11, ARL6IP4, ARRDC2, ASNSD1, ASPHD2, ATP6V1G1, AURKAIP1, AVEN, B2M, BATF, BCAP31,
BCAT1, BCL2A1, BHLHE22, BID, BNIP3, BRD9, BTBD1, CAPNS1, CASP3, CASP7, CBR3, CCL5, CCND3, CCR3, CD247, CD2BP2, CD36, CD69, CD8A, CD9, CDA, CDC34, CDH17, CDK4, CEBPA,
CEBPG, CEMIP, CENPW, CFB, CHCHD1, CHKB, CIB1, CIB2, CISD3, CKS1B, CLEC12A, CLEC2B, CLEC7A, CLPP, CLPTM1L, CMPK2, CMTM7, CNN2, CNP, COTL1, CPN1, CSNK1G2, CSPG5, CTBP1, CTBS,
CTHRC1, CTSS, CTSZ, CYTH1, DALRD3, DBI, DBNL, DCTD, DCTN6, DDX39A, DEAF1, DEPDC1B, DHX33, DHX58, DKC1, DKK1, DLST, DNAJC12, DNLZ, DNPEP, DNPH1, DPY30, DRAP1, DTNBP1, DUSP12,
DXO, ECI2, EHBP1L1, EHD3, EIF3K, EIF6, ELOVL7, EMC6, EMC8, EMG1, ENDOG, ENY2, ERAP2, ERCC1, ERH, ERP29, ETHE1, EXOSC1, FABP3, FAM78A, FAS, FBL, FBXL15, FBXO10, FBXO6,
FDX1, FGA, FGB, FGG, FKBP1B, FKBP5, FTSJ3, FUCA2, GADD45G, GALNT15, GAMT, GCA, GGH, GJB2, GLRX, GLTP, GMNN, GNL2, GPATCH4, GPN3, GPR18, GPR82, GRB2, GSKIP, GSR,
GZMA, HAGH, HAX1, HCK, HDGF, HIGD1A, HMCES, HNRNPAB, HNRNPH2, HRH4, HSCB, HSH2D, ICAM3, IDH2, IER3IP1, IFIT1, IFNG, IFT20, IGSF6, IL12RB1, IL27, IL3RA, IRF8, ISG15, JMJD4,
JMJD6, KEAP1, LAP3, LGALS9, LRRC25, LSM4, LSM6, LTB4R, LY86, LYL1, LYSET, MAD2L2, MAGOH, MAP2K2, MBL2, MED28, METTL1, MFNG, MGAT2, MMP1, MMP11, MOB3C, MPC2, MRPL2, MRPL20,
MRPL23, MRPL27, MRPL46, MRPL51, MRPS24, MRPS25, MRPS28, MRPS7, MSL3, MSR1, MSRB1, MYD88, MYDGF, MYOZ1, NCF1, NDUFA12, NDUFA13, NDUFAB1, NDUFB2, NDUFB3, NDUFB5, NDUFC2, NFE2L3, NIP7, NIPA2,
NLE1, NMRAL1, NOP10, NPRL2, NT5C3B, NUBP1, NUDT1, NUGGC, NUS1, NXPH3, NXT2, OAT, OPTN, ORAI3, ORC6, ORMDL1, OSTF1, OSTM1, OVCA2, PADI2, PARP12, PBDC1, PFKP, PGK1, PGM1,
PHF23, PIGW, PLAC8, PMAIP1, PNPT1, POMP, POP5, PPIF, PPP4C, PRELID1, PRMT1, PSMA2, PSMA3, PSMA4, PSMA5, PSMA6, PSMA7, PSMB10, PSMB3, PSMB6, PSMB8, PSMB9, PSMC3, PSMC4, PSMD9,
PSME1, PSME2, PSMG1, PSPH, PSTPIP1, PTMA, PTRH2, QSOX1, RAB32, RAB35, RAN, RBP7, RCC2, RET, RHAG, RHBDL2, RILPL2, RINL, RIPK1, RMI2, RNF122, RNF151, RNF25, RNFT1, RPA2,
RPF2, RPL19, RPL36A, RPL36AL, RPS19, RPS25, RPS27L, RPS5, RPS6KA1, RRP36, RRS1, RSAD2, SAMHD1, SAMSN1, SART1, SASS6, SAYSD1, SDHAF2, SDHC, SEC13, SEC14L2, SELP, SEPHS2, SERF2, SERP1,
SFT2D1, SGK1, SH2D1A, SHC4, SIT1, SKIC8, SLC15A3, SLC25A11, SLC25A28, SLC35A5, SLC39A13, SLC7A5, SLIRP, SLITRK4, SNAP23, SNAPC5, SNCA, SNRPB2, SNRPD1, SNRPD2, SNRPD3, SNRPE, SNX10, SNX3, SOCS1,
SPAG7, SPCS2, SPIB, SPN, SPP1, SRC, SRP14, SRP19, SRSF9, SRXN1, SSB, ST3GAL5, STARD4, STOML2, STX4, SURF1, SUSD3, SWI5, SYT13, TAF10, TAP1, TBC1D10C, TERF2IP, THOC6, TIMELESS,
TIMM22, TIMM8B, TKT, TLR4, TMBIM4, TMED2, TMED3, TMEM126B, TMEM147, TMEM165, TMEM258, TMEM50A, TNFRSF12A, TNFRSF1B, TOMM22, TPM3, TRAPPC2L, TRAPPC6A, TREM2, TRIAP1, TRIM25, TSLIG1, TUBA4A, TUBB3, TUBB4B,
TUBB6, TUFM, TUSC2, TXN, UBA52, UBE2L6, UBE2M, UBXN1, UNG, UROD, USF1, WDR74, WSB2, YRDC, ZDHHC7, ZFYVE19, ZGPAT, ZNF593, ZNRF1
